Set: Abnormal behavior
Species: Homo sapiens
Database: Enrichr library DisGeNET
Set type: genes associated with a disease
Resource: https://www.disgenet.org

Genes (370):
DYRK1A, TSNAX, OXT, PCDH19, HCRT, GJB1, EPHB2, GCA, ACE, HDAC5, TPH1, FKBP5, CHRM4, SMUG1, RRP1, PEX14, CNR1, PDE4B, GMCL1, CHRNA7, CD40, HSD17B10, CACNA1C, IDO1, ITIH3,
AHI1, ELP1, PTGR1, NLGN3, UBR1, WFS1, ARSA, SQSTM1, GRM2, ZIC1, ATM, PI4KA, GRIN1, ZNF804A, NCAM1, STMN1, CADPS2, PEX1, CNTF, PEX6, PPP3R1, IFNA1, FEV, HTR2C, DRD2,
TH, QKI, PSME3, DAOA-AS1, NRG1, CLCN6, MARK1, BCL2, PRICKLE2, MAP6, SETD2, DAOA, RAI1, FAAH, FUT8, BAIAP2, TSC2, MAPK1, ATF3, GRIA1, HCN1, NDN, CELF4, GPR52, STX1A,
SCN2A, PSMA7, MAOA, DCLK1, MICE, CTNND2, GRM3, TYROBP, S100B, GPX1, PDYN, ANKK1, TLR3, FKBP4, MMADHC, GDNF, DRD4, HIF1A, GABRA2, MANEA, SYT4, SETDB1, SGSH, SNAP25, EGR3,
MEGF10, GRIA3, HTR2A, DRD3, PSMD9, APOE, RGMA, LAMC2, ADA2, GTS, NIPBL, CHRNA2, NRCAM, L2HGDH, STAG2, SLC6A15, PEX12, NTF3, HNRNPA2B1, IL1B, CHRM2, IL1A, ANK3, GPR85, INS,
USF2, FMR1, CALB1, APP, NRXN1, SLC6A4, SYN1, CAMTA1, PCDH11Y, UCN, PLXNA2, AR, DDC, CACNA2D4, DISC1FP1, NCOA6, RELN, NTRK2, POLG, HTR3B, SYNGAP1, CALR, TUBB4A, SULT4A1, GJA1,
MSTO1, AKT1, HTR1A, PEX5, HDAC4, CYP2D6, SLC22A3, CX3CR1, PPP2R2B, SGCE, ADRB2, CSMD1, CPT1A, BRAP, HPRT1, SHANK2, COL1A1, DLG4, PARK7, IMPA1, ALDH5A1, GSK3B, SEMA6A, CNTNAP2, XRCC6,
LDLRAD4, GRIN2A, DBH, SHANK3, ZIC2, PCNT, VPS13A, OPN5, MMP3, TREM1, HDAC9, ARHGEF7, CCL2, PEX13, USP27X, OR2AG1, RAPGEF5, TRPV1, SGSM3, DIXDC1, MED12, FGFR2, CTCF, L1CAM, FEZ1,
ADRA2A, IFNA13, PEX3, TSPO, RLIM, LRFN5, PANK2, PEX11B, FMR1-IT1, GPM6A, SOD1, HSPA9, EZH2, PSD, SMPD1, PMPCA, GAD2, IL6, ASMT, TEMPS, GABRA3, TAC1, HAP1, SCN1A, MIR10A,
EGR1, MDD1, MIR137, FSIP1, TNFRSF1A, ARTN, PTEN, DTNBP1, KDM6A, ATP7A, CYP2C19, MTHFR, TDO2, CHRNA5, DLG3, PEX2, LINGO1, NR2E1, ST8SIA2, ATN1, HTR5A, APOD, SOX5, TBX1, GRM5,
TSC1, MIR330, DLGAP3, PEX16, ARSD, KLK8, PEX26, DISC1, NPAS3, LMO3, DECR1, SLC46A1, SLC1A1, SP4, MAPT, PAH, DPYSL2, PLPPR4, TREM2, ZBTB20, VGF, SIM1, TBP, GBE1, GTF2IRD1,
DBI, S100A1, NR3C1, NFKB1, SLC6A3, DEGS2, DCTN1, OPRM1, TPH2, NOS1AP, SPG11, CHRNA4, PTLS, ADNP2, SLC6A17, TPI1, ALDH7A1, PEX19, TMTC1, CHRFAM7A, RBM8A, OPRK1, MPST, HSPG2, ESR1,
IER3, TAM, ARHGAP6, ERVW-1, LEP, ARRB2, PINK1, PVALB, CYP2B6, TBX2, GMCL2, SUCLA2, OLIG2, SCN8A, LRRK2, MECP2, MAGEL2, CLOCK, MAGI1, NSD1, NUFIP2, BRCA1, PQBP1, LINC02210-CRHR1, PSMD13,
PRKCA, SNORD116@, GRIN2B, CCK, DEAF1, PSEN2, FAAH2, GAD1, GRIK2, SLC38A7, PRG1, PNP, CNTNAP4, DMD, MBNL1, HTT, NOS1, ADARB1, PIP4K2A, CRHR1, PSEN1, C9orf72, MAOB, SLC2A3, GCLC,
BDNF, OXTR, ERBB4, CRH, HTR1B, ASCC1, TREX1, COMT, HTR3A, ARG1, SMARCA4, SRGN, SCZD12, TP53, GLT8D1, CSF2, MAP3K10, NDUFS4, PEX10, CTLA4
